# ABarapapaa

Organism: Caenorhabditis elegans
Source: Alliance of Genome Resources curated wild-type expression

embryonic cell

Genes expressed here (3):
- egl-18 (Putative transcription factor egl-18): (Nematoda Life Stage, in situ reporter) PMID:11532911
- elt-6 (Transcription factor elt-6): (Nematoda Life Stage, in situ reporter) PMID:11532911
- pha-4 (Defective pharyngeal development protein 4): (Nematoda Life Stage, in situ reporter) PMID:18587405

Identifier: WBbt:0006001
Parent terms: is a embryonic cell
